Gene list: 42-MG-BA
Species: Homo sapiens
Database: Harmonizome dataset COSMIC Cell Line Gene CNV Profiles
Set type: cell line
Association: gene-cell line associations by copy number variation of gene across cell lines
Measurement: copy number variation by microarray

High copy number (1):
LTN1

Low copy number (378):
PIGA, PIR, VEGFD, PIR-FIGF, ASB11, USP51, PAGE5, APEX2, PAGE3, MIR4536-1, KLF8, MTRNR2L10, UBQLN2, MAGEH1, ALAS2, FOXR2, PAGE2B, UQCRBP1, PFKFB1, VCF2, TRO, PAGE2, ARSD, ARSL, XG,
GYG2, PPP1R2C, MGST1, LOC646813, PSIP1, CCDC171, LINC03041, LOC441601, LINC00102, CRLF2, IL3RA, DHRSX, ASMTL, ZBED1, SLC25A6, SHOX, CSF2RA, P2RY8, PLCXD1, ASMT, MIR3690, LINC00685, CD99P1, GTPBP6, CD99,
ASMTL-AS1, AKAP17A, TMSB4X, GEMIN8, FRMPD4, TCEANC, MSL3, TLR8-AS1, RAB9A, ATXN3L, EGFL6, TLR8, TLR7, PRPS2, TRAPPC2, PPP2R3B, NR0B1, SSX4B, MAGEB17, MAGEB2, GRPR, MAGEB4, BMX, ZRSR2, MAGEB1,
ACE2, FTSJ1, SSX9P, SSX1, SSX3, SSX5, CLTRN, RBBP7, OFD1, CA5BP1, REPS2, MAGEB3, GPM6B, FAM9C, RAI2, MAP3K15, CA5B, SCML1, INE2, SLC38A5, ASB9, PDHA1, FTHL17, SH3GL2, ZXDB,
PTCHD1, ACOT9, ADGRG2, GAGE8, GK, HCCS, NDUFB11, GSPT2, PRDX4, ZNF41, CBLL2, PPP4R3C, GAGE2D, S100G, FANCB, YY2, CTPS2, SMS, MAGED1, GAGE12J, GAGE12D, ZNF81, MOSPD2, GLRA2, FAM9A,
ELK1, FAM9B, MBTPS2, SAT1, GAGE13, SYAP1, SNORA11C, ZNF157, TBC1D25, RGN, BEND2, GAGE2C, ZXDA, GAGE2B, GAGE2A, GAGE4, GAGE2E, GAGE1, GAGE12F, EBP, SYN1, MIR4769, MIR4768, ANOS1, ARAF,
CFP, TIMP1, NHS, CENPVL1, TXLNG, PORCN, AP1S2, CNTLN, FAAH2, RPL9, MIRLET7F2, GNL3L, MIR98, SMC1A, RIBC1, EIF1AX, MAP7D2, HSD17B10, SCARNA9L, RPS6KA3, WDR13, USP27X, KLHL15, PHEX, MIR222,
PDK3, MAGED4B, MAGED2, NYX, PLP2, PQBP1, ZNF182, PRICKLE3, INE1, IL1RAPL1, MED14, ERAS, RBM3, ATP6AP2, CXorf58, RBM10, SYP, RRAGB, UBA1, TIMM17B, USP11, LOC100132831, USP27X-DT, GAGE10, DCAF8L2,
SLC35A2, ZFX-AS1, PIM2, FOXP3, PRAF2, PAGE1, PPP1R3F, PAGE4, MPC1L, VCX3B, TASL, DCAF8L1, WDR45, PCSK1N, CXXC1P1, SUPT20HL2, GATA1, APOO, HDAC6, MIR221, PHEX-AS1, MAGIX, DDX3X, FAM47B, SUPT20HL1,
SCML2, LOC729609, CCDC22, CACNA1F, LOC392452, MIR23C, PHKA2-AS1, AMELX, EIF2S3, PHKA2, CXorf38, UXT, ITIH6, GPKOW, MAGEB5, TAB3, CDK16, MAGEB6, ARHGAP6, BNC2, SNORA11, SPIN2A, TSPYL2, GPR173, SPIN2B,
XAGE3, FGD1, XAGE1B, HUWE1, TSR2, FAM156B, SSX7, XAGE2, SSX8P, ARX, CCDC120, VENTXP1, MIR660, BMP15, KRABD4, KCND1, MIR500A, SSX2B, MIR500B, SMPX, OTUD5, LOC389906, TFE3, LOC100288814, RS1,
SRPX, TSPAN7, MIR4770, GRIPAP1, PPEF1, MIR502, MIR362, GLOD5, SPANXN5, CHST7, CLCN4, MIR188, WWC3, XAGE5, DDX53, DGKK, SYTL5, MIR501, SSX2, ZNF674, ZFX, ZNF674-AS1, MIR532, WAS, RPGR,
NUDT10, NUDT11, USP9X, MAGEB18, MID1IP1, MAGEB10, MAGEB16, LINC01545, SH3KBP1, AKAP4, SUV39H1, CCNB3, CFAP47, CLCN5, BCLAF3, DYNLT3, SPIN3, FAM156A, KDM5C, LANCL3, PRRG1, IQSEC2, CDKL5, SCARNA23, XK,
PCYT1B, NDP, GPR34, LINC01546, SHROOM4, CYBB, MXRA5, TMEM47, NLGN4X, OTC, GPR82, PRKX, ARSF, SLC9A7, RP2, SNORA11D, VCX3A, KLHL34, MAGED4, ARSH, POLA1, BCOR, FUNDC1, FAM47A, SHROOM2,
TBL1X, MAOA, CNKSR2, VCX2, GPR143, SSX6P, FTHL18P, ZNF630, SPACA5, EFHC2, WNK3, FAM120C, MIR651, PHF8, MAOB, CASK, PNPLA4, VCX, FAM47C, DUSP21, DIPK2B, MID1, KDM6A, MIR4767, PUDP,
DMD, STS, CES1P1
